Disease: spermatogenic failure 60
Species: Xenopus tropicalis
Database: Alliance of Genome Resources disease annotations
Description: A spermatogenic failure that is characterized by male infertility due to nonobstructive azoospermia that has material basis in homozygous or compound heterozygous mutation in the TERB1 gene on chromosome 16q22.1.
Identifier: DOID:0112355
Synonyms: SPGF 60; SPGF60
Parent terms: is a autosomal recessive disease; is a spermatogenic failure; is a azoospermia
Evidence codes: IEA electronic annotation

Associated genes (1):
- terb1 (telomere repeat binding bouquet formation protein 1): implicated via orthology, IEA based on TERB1 (Hsa)
